# Deficit in phonologic short-term memory

Organism: Homo sapiens
Source: Human Phenotype Ontology gene annotations

Impaired ability to repeat non-word sounds. The test for nonword repetition involves the repetition of nonsensical words of increasing length and complexity and is regarded as a measure of phonological (speech sound) processing and short-term memory

Genes with this phenotype in their diseases (5):
- MAPT (microtubule associated protein tau): Progressive supranuclear palsy-progressive non-fluent aphasia syndrome (ORPHA:240112, very frequent)
- RNASEH1 (ribonuclease H1): Adult-onset chronic progressive external ophthalmoplegia with mitochondrial myopathy (ORPHA:329336, occasional)
- PRNP (prion protein (Kanno blood group)): Familial Alzheimer-like prion disease (ORPHA:280397, very frequent)
- GSN (gelsolin): AGel amyloidosis (ORPHA:85448, very rare)
- RRM2B (ribonucleotide reductase regulatory TP53 inducible subunit M2B): Adult-onset chronic progressive external ophthalmoplegia with mitochondrial myopathy (ORPHA:329336, occasional)

Identifier: HP:0002549
Synonyms: Deficit in non-word repetition; Impaired non-word repetition
Parent terms: is a Short term memory impairment
